Muller glia, eye
Homo sapiens, Human Reference Atlas ASCT+B tables

Located in: inner nuclear layer
Organ: eye
References: https://doi.org/10.1155/2007/39245; https://doi.org/10.1016/j.ophtha.2017.09.016

Gene markers (8):
APOE CLU CRABP1 CRYM DKK3 GLUL RLBP1 SLC1A3

Protein markers (3):
cellular retinaldehyde-binding protein, GFAP, retinaldehyde binding protein 1
